# HAUS2

Organism: Homo sapiens
Source: miEAA, miRTarBase mature

microRNAs (30):
hsa-miR-1224-3p, hsa-miR-1234-3p, hsa-miR-1298-3p, hsa-miR-150-5p, hsa-miR-186-3p, hsa-miR-18a-3p, hsa-miR-1913, hsa-miR-20a-5p, hsa-miR-3187-3p, hsa-miR-324-3p, hsa-miR-3663-5p, hsa-miR-378a-5p, hsa-miR-433-3p, hsa-miR-4435, hsa-miR-4701-5p, hsa-miR-4755-3p, hsa-miR-4781-3p, hsa-miR-520g-3p, hsa-miR-520h, hsa-miR-548s, hsa-miR-588, hsa-miR-6131, hsa-miR-6776-5p, hsa-miR-6778-3p, hsa-miR-6790-3p,
hsa-miR-6821-3p, hsa-miR-6843-3p, hsa-miR-6848-3p, hsa-miR-6861-5p, hsa-miR-7107-5p
